# abnormal double-negative T cell morphology

Organism: Mus musculus
Source: Mouse Genome Informatics, Mammalian Phenotype annotations of single-gene genotypes

any structural anomaly of the subset of T cells found in the thymus that express neither CD4 nor CD8

Genes whose perturbation gives this phenotype (25):
- Aff1 (AF4/FMR2 family, member 1): Aff1<Rob>/Aff1<+> PMID:12629167
- Bmi1 (Bmi1 proto-oncogene, polycomb ring finger): Bmi1<tm1Brn>/Bmi1<tm1Brn> PMID:7926765
- Card11 (caspase recruitment domain family, member 11): Card11<tm1Litt>/Card11<tm1Litt> PMID:12867038; Card11<m1Btlr>/Card11<m1Btlr> PMID:19260764
- Cbl (Cbl proto-oncogene): Cbl<tm1Ddlb>/Cbl<tm2Wlan> PMID:16211006
- Cd247 (CD247 antigen): Cd247<tm1Mal>/Cd247<tm1Mal> PMID:10072519
- Cd3e (CD3 antigen, epsilon polypeptide): Cd3e<tm1Mal>/Cd3e<tm1Mal> PMID:11751756
- Dck (deoxycytidine kinase): Dck<tm1.1Radu>/Dck<tm1.1Radu> PMID:20080663
- Fasl (Fas ligand): Fasl<tm1.1Lest>/Fasl<tm1.1Lest> PMID:14764677
- Grap2 (GRB2-related adaptor protein 2): Grap2<tm1Eac>/Grap2<tm1Eac> PMID:15265900
- Lat (linker for activation of T cells): Lat<tm1.1Lov>/Lat<tm1.1Lov> PMID:12065840
- Lck (lck proto-oncogene, Src family tyrosine kinase): Lck<tm1Mak>/Lck<tm1Mak> PMID:10072519; Lck<tm1Dbs>/Lck<tm1Dbs> PMID:16923964
- Lcp2 (lymphocyte cytosolic protein 2): Lcp2<tm3Gak>/Lcp2<tm3Gak> PMID:18342008; Lcp2<tm4Gak>/Lcp2<tm4Gak> PMID:18342008
- Malt1 (MALT1 paracaspase): Malt1<tm1Vmd>/Malt1<tm1Vmd> PMID:14576442
- Myb (Myb proto-oncogene, transcription factor): Myb<tm1Jof>/Myb<tm1Jof> PMID:12941699
- Ncaph2 (non-SMC condensin II complex, subunit H2): Ncaph2<nes>/Ncaph2<nes> PMID:17640884
- Nfkbie (nuclear factor of kappa light polypeptide gene enhancer in B cells inhibitor, epsilon): Nfkbie<tm1Syme>/Nfkbie<tm1Syme> PMID:10570287
- Rag1 (recombination activating 1): Rag1/Rag2<tm1Mnz>/Rag1/Rag2<tm1Mnz> PMID:15021880; Rag1<tm1Mom>/Rag1<tm1Mom> PMID:7520000
- Rag2 (recombination activating gene 2): Rag1/Rag2<tm1Mnz>/Rag1/Rag2<tm1Mnz> PMID:15021880
- Rhoh (ras homolog family member H): Rhoh<tm1Brak>/Rhoh<tm1Brak> PMID:17119112
- Spi1 (Spi-1 proto-oncogene): Spi1<tm1.3Dgt>/Spi1<tm1.3Dgt> PMID:16311598
- Stat5b (signal transducer and activator of transcription 5B): Stat5b<tm1Hwd>/Stat5b<tm1Hwd> PMID:9841920
- Tcra (T cell receptor alpha chain): Tcra<Ln3Jae>/Tcra<+> PMID:17617584
- Tcrb (T cell receptor beta chain): Tcrb<Ln3Jae>/Tcrb<+> PMID:17617584; Tcrb<tm1(Tcrb)Chb>/Tcrb<tm1(Tcrb)Chb> PMID:19380806; Tcrb<tm1(Tcrb)Chb>/Tcrb<tm1Slek> PMID:19380806
- Vav1 (vav guanine nucleotide exchange factor 1): Vav1<tm1Tyb>/Vav1<tm1Tyb> PMID:9354466
- Was (Wiskott-Aldrich syndrome): Was<tm1Sbs>/Was<tm1Sbs> PMID:17878299

Further genes annotated to more specific terms (91):
Arhgap45 Asxl1 Atm Bcl10 Bcl11a Bcl11b Bcl2 Bcl2l11 Bhlhe40 Ccnb2 Ccnd3 Cd5 Cdk6 Col10a1 Ctla4 Dclre1c Dnajc11 Dnmt3b E2f4 Ets1 Fas Fbxo7 Flt3l Foxn1 Gata3
Gfi1 Gpr15 H2-Ab1 Havcr1 Hells Igh Ikzf1 Il2 Il2rg Il6st Il7r Itk Jak1 Kat6a Kitl Kmt2e Lig4 Lrfn2 Lrrc8a Maml1 Mapk14 Mcl1 Mcm4 Mdm2 Mirc14
Msi2 Nckap1l Nfatc1 Nfkb2 Nfkbia Nod2 Notch1 Nudcd3 Pax1 Pdia6 Phf20 Pknox1 Pnp Pole3 Pole4 Prkch Prkcq Prkdc Ptcra Ptprc Rad50 Rnf168 Rnf8 Rorc Rpl22
Snrnp40 Syk Tap1 Tbata Tcf12 Tcf3 Tcf4 Tcra-J Tet2 Tle4 Tpp2 Trp53bp1 Tsc22d3 Xrcc5 Zbtb1 Zbtb7b

Identifier: MP:0002407
Synonyms: abnormal double negative T cell morphology; CD4-CD8- T cell abnormalities; double-negative T cell abnormalities; double-negative T-cell abnormalities
Parent terms: is a abnormal T cell differentiation
Child terms with annotated genes: decreased double-negative T cell number (50); increased double-negative T cell number (70)
